Relations of Homo sapiens MYOD1 in curated interaction databases, through Pathway Commons

MYOD1 interacts with AP1M1 (IntAct/BioGRID) [PMID 32296183]; ARID1A (IntAct/BioGRID) [PMID 35140242]; ARID1B (IntAct/BioGRID) [PMID 35140242]; ARID3A (IntAct/BioGRID) [PMID 35140242]; ARID3B (IntAct/BioGRID) [PMID 35140242]; ARID4B (IntAct/BioGRID) [PMID 35140242]; ASCL3 (HPRD) [PMID 11784080]; ASH2L (IntAct/BioGRID) [PMID 35140242]; BAP1 (IntAct/BioGRID) [PMID 35140242]; BCL7A (IntAct/BioGRID) [PMID 35140242]; BCL7C (IntAct/BioGRID) [PMID 35140242]; BCL9 (IntAct/BioGRID) [PMID 35140242]; BCOR (IntAct/BioGRID) [PMID 35140242]; BHLHA15 (HPRD) [PMID 9482738]; BHLHE40 (BioGRID) [PMID 17487425]; BHLHE41 (BioGRID/HPRD) [PMID 12657651, 17487425]; BPTF (IntAct/BioGRID) [PMID 35140242]; BRMS1L (IntAct/BioGRID) [PMID 35140242]; BTG1 (BIND) [PMID 15674337]; C2orf88 (IntAct/BioGRID) [PMID 21988832]; CABIN1 (IntAct/BioGRID) [PMID 35140242]; CALM1 (HPRD) [PMID 10757985]; CALM2 (HPRD) [PMID 10757985]; CALM3 (HPRD) [PMID 10757985]; CARM1 (BioGRID) [PMID 19188441].
MYOD1 interacts with CASP12 (IntAct/BioGRID) [PMID 35140242]; CBFB (BioGRID) [PMID 20195544]; CBX1 (BioGRID) [PMID 20195544]; CCL1 (IntAct) [PMID 33179750]; CDC34 (HPRD) [PMID 9710583]; CDK2 (HPRD) [PMID 9710583]; CDK4 (BioGRID/HPRD) [PMID 10022835, 10601020]; CDKN1C (BioGRID/HPRD) [PMID 10764802]; CIB2 (HPRD) [PMID 10764802]; CREB1 (BioGRID) [PMID 12665587]; CREBBP (IntAct/BioGRID/HPRD) [PMID 2176177, 9001254, 9659901, 10944526, 11463815, 12154097 and 2 more]; CSRP3 (IntAct/BioGRID/HPRD) [PMID 9234731, 24860983]; CUX1 (IntAct/BioGRID) [PMID 35140242]; DDX5 (BioGRID) [PMID 17011493]; DPF1 (IntAct/BioGRID) [PMID 35140242]; DPF2 (IntAct/BioGRID) [PMID 35140242]; EHMT1 (IntAct/BioGRID) [PMID 35140242]; EHMT2 (IntAct/BioGRID) [PMID 35140242]; ELSPBP1 (BioGRID) [PMID 9372912, 20195544]; EP300 (BIND/IntAct/BioGRID/HPRD) [PMID 8621548, 9001254, 9659901, 9862959, 12665587, 17964260 and 3 more]; EP400 (IntAct/BioGRID) [PMID 35140242]; ESR1 (BioGRID) [PMID 18765668]; ESR2 (BioGRID) [PMID 18765668]; EXOC3L1 (IntAct/BioGRID) [PMID 32296183]; EZH2 (BioGRID) [PMID 15520282].
MYOD1 interacts with FBXO32 (BioGRID) [PMID 15531760]; FIGLA (IntAct/BioGRID) [PMID 32296183]; GSE1 (IntAct/BioGRID) [PMID 35140242]; H3C1 (BioGRID) [PMID 16858404]; H3C10 (BioGRID) [PMID 16858404]; H3C11 (BioGRID) [PMID 16858404]; H3C12 (BioGRID) [PMID 16858404]; H3C2 (BioGRID) [PMID 16858404]; H3C3 (BioGRID) [PMID 16858404]; H3C4 (BioGRID) [PMID 16858404]; H3C6 (BioGRID) [PMID 16858404]; H3C7 (BioGRID) [PMID 16858404]; H3C8 (BioGRID) [PMID 16858404]; HAGH (IntAct/BioGRID) [PMID 35140242]; HAND1 (HPRD) [PMID 10924525]; HDAC1 (BioGRID/HPRD) [PMID 11285237, 11684023, 20124407]; HEY1 (BioGRID/HPRD) [PMID 11279181]; HIVEP1 (IntAct/BioGRID) [PMID 35140242]; HSP90AA1 (BioGRID/HPRD) [PMID 1406681]; HUWE1 (BioGRID) [PMID 22277673]; ID1 (BioGRID/HPRD) [PMID 1922066, 8380166, 9242638, 9528857, 10022839, 12145280 and 3 more]; ID2 (BioGRID/HPRD) [PMID 1922066, 9242638, 10022839, 21209940]; ID3 (BioGRID/HPRD) [PMID 8759016, 9242638, 10022839, 11756408]; ID4 (HPRD) [PMID 11756408]; IFRD1 (BioGRID) [PMID 15743821, 20195544].
MYOD1 interacts with IGFN1 (IntAct/BioGRID) [PMID 32296183]; JUN (BioGRID/HPRD) [PMID 1310896]; KAT2A (IntAct/BioGRID) [PMID 35140242]; KAT2B (IntAct/BioGRID/HPRD) [PMID 9659901, 10944526, 12887892, 17468105, 17964260, 20364308 and 1 more]; KAT5 (BioGRID) [PMID 21936881]; KDM2B (IntAct/BioGRID) [PMID 35140242]; KDM6A (IntAct/BioGRID) [PMID 35140242]; KMT2C (IntAct/BioGRID) [PMID 35140242]; KMT2D (IntAct/BioGRID) [PMID 35140242]; KPNA3 (IntAct/BioGRID) [PMID 21988832]; LMO4 (IntAct/BioGRID) [PMID 32296183]; MAX (BIND) [PMID 12808131]; MBIP (IntAct/BioGRID) [PMID 35140242]; MDFI (BioGRID) [PMID 8797820]; MED8 (IntAct/BioGRID) [PMID 35140242]; MEF2A (HPRD) [PMID 9418854]; MEF2C (BioGRID) [PMID 9418854, 15743821]; MEIS1 (HPRD) [PMID 10471746]; MGA (IntAct/BioGRID) [PMID 35140242]; MID1IP1 (IntAct/BioGRID) [PMID 35140242]; MIDEAS (IntAct/BioGRID) [PMID 35140242]; MLXIPL (BioGRID) [PMID 34461288]; MORC4 (IntAct/BioGRID) [PMID 35140242]; MOS (BioGRID/HPRD) [PMID 9001211]; MRGBP (IntAct/BioGRID) [PMID 35140242].
MYOD1 interacts with MSANTD2 (IntAct/BioGRID) [PMID 35140242]; MYOCD (BioGRID) [PMID 17940050]; NCOR1 (IntAct/BioGRID) [PMID 10406466, 35140242]; NCOR2 (IntAct/BioGRID/HPRD) [PMID 10406466, 35140242]; NFIA (IntAct/BioGRID) [PMID 35140242]; NIPBL (IntAct/BioGRID) [PMID 35140242]; NR2C1 (IntAct/BioGRID) [PMID 35140242]; NR2F2 (BioGRID/HPRD) [PMID 9826778]; NUPR1 (BioGRID) [PMID 19723804]; PABPN1 (BioGRID) [PMID 11371506]; PAGR1 (IntAct/BioGRID) [PMID 35140242]; PAX7 (BioGRID) [PMID 25025573]; PAXIP1 (IntAct/BioGRID) [PMID 35140242]; PBRM1 (IntAct/BioGRID) [PMID 35140242]; PBX1 (BioGRID/HPRD) [PMID 10471746, 20195544]; PCMT1 (IntAct/BioGRID) [PMID 35140242]; PHB1 (BioGRID) [PMID 20195544]; PHB2 (BioGRID/HPRD) [PMID 15173318]; PKNOX1 (HPRD) [PMID 10471746]; POLR2G (IntAct/BioGRID) [PMID 21988832]; PPARGC1A (BioGRID) [PMID 19553684]; PRKCA (HPRD) [PMID 1335366]; PRMT5 (BioGRID) [PMID 19188441, 20195544]; PRR12 (IntAct/BioGRID) [PMID 35140242]; PSMD4 (BioGRID/HPRD) [PMID 9235903].
MYOD1 interacts with PSME2 (IntAct/BioGRID) [PMID 21988832]; RB1 (BioGRID/HPRD) [PMID 8381715, 11285237]; RBBP5 (IntAct/BioGRID) [PMID 35140242]; RBL2 (DIP) [PMID 9121766]; RING1 (IntAct/BioGRID) [PMID 35140242]; RORA (BioGRID/HPRD) [PMID 9862959]; RUNX1 (BioGRID) [PMID 20195544]; RXRA (BioGRID/HPRD) [PMID 9692544]; SALL2 (IntAct/BioGRID) [PMID 35140242]; SETD3 (BioGRID) [PMID 21832073]; SETD7 (BioGRID) [PMID 21859860]; SGF29 (IntAct/BioGRID) [PMID 35140242]; SINHCAF (IntAct/BioGRID) [PMID 35140242]; SIRT1 (BioGRID) [PMID 19553684]; SIRT2 (IntAct) [PMID 12887892]; SMAD3 (HPRD) [PMID 11711431]; SMAD4 (IntAct/BioGRID/HPRD) [PMID 15231748]; SMAD7 (IntAct/BioGRID/HPRD) [PMID 15231748]; SMARCA2 (IntAct/BioGRID) [PMID 35140242]; SMARCA4 (IntAct/BioGRID) [PMID 15870273, 20195544, 22068056, 35140242]; SMARCB1 (IntAct/BioGRID) [PMID 35140242]; SMARCC1 (IntAct/BioGRID) [PMID 35140242]; SMARCC2 (IntAct/BioGRID) [PMID 35140242]; SMARCD1 (IntAct/BioGRID) [PMID 35140242]; SMARCD2 (IntAct/BioGRID) [PMID 35140242].
MYOD1 interacts with SMARCD3 (IntAct/BioGRID) [PMID 22068056, 35140242]; SMARCE1 (IntAct/BioGRID) [PMID 35140242]; SNW1 (BioGRID) [PMID 11371506]; SP1 (BioGRID/HPRD) [PMID 10082523]; SRF (IntAct/HPRD) [PMID 8617811]; SS18 (IntAct/BioGRID) [PMID 35140242]; SS18L1 (IntAct/BioGRID) [PMID 35140242]; SSX2 (BioGRID) [PMID 35140242]; SSX2B (BioGRID) [PMID 35140242]; STAT3 (BioGRID/HPRD) [PMID 12947115]; SUV39H1 (BioGRID/HPRD) [PMID 16858404]; TADA2B (IntAct/BioGRID) [PMID 35140242]; TAF12 (IntAct/BioGRID) [PMID 35140242]; TAF3 (IntAct/BioGRID) [PMID 35140242]; TAF5L (IntAct/BioGRID) [PMID 35140242]; TAF6 (IntAct/BioGRID) [PMID 35140242]; TBL1X (IntAct/BioGRID) [PMID 35140242]; TCF12 (IntAct/BioGRID) [PMID 35140242]; TCF21 (IntAct/BioGRID) [PMID 32296183]; TCF3 (IntAct/DIP/BioGRID/HPRD) [PMID 9001211, 9050988, 9184158, 9242638, 10471746, 10915743 and 1 more]; TCF4 (IntAct/BioGRID/HPRD) [PMID 8576241, 35140242]; TCF7L2 (IntAct/BioGRID) [PMID 35140242]; TLE1 (IntAct/BioGRID) [PMID 35140242]; TLE3 (IntAct/BioGRID) [PMID 35140242]; TLE5 (IntAct/BioGRID) [PMID 35140242].
MYOD1 interacts with TRIM24 (IntAct/BioGRID) [PMID 35140242]; TRIM27 (BioGRID) [PMID 25025573]; TRIM33 (IntAct/BioGRID) [PMID 35140242]; TRPS1 (IntAct/BioGRID) [PMID 35140242]; TRRAP (IntAct/BioGRID) [PMID 35140242]; TSC22D3 (BioGRID) [PMID 20124407]; TWIST1 (HPRD) [PMID 9343420]; UBE2O (IntAct/BioGRID) [PMID 35140242]; UBN2 (IntAct/BioGRID) [PMID 35140242]; WIZ (IntAct/BioGRID) [PMID 35140242]; YAF2 (IntAct/BioGRID) [PMID 35140242]; ZEB1 (IntAct/BioGRID) [PMID 35140242]; ZEB2 (IntAct/BioGRID) [PMID 35140242]; ZFP30 (IntAct/BioGRID) [PMID 35140242]; ZNF121 (IntAct/BioGRID) [PMID 35140242]; ZNF281 (IntAct/BioGRID) [PMID 35140242]; ZNF607 (IntAct/BioGRID) [PMID 35140242]; ZNF608 (IntAct/BioGRID) [PMID 35140242]; ZNF609 (IntAct/BioGRID) [PMID 35140242]; ZNF644 (IntAct/BioGRID) [PMID 35140242]; ZNF746 (IntAct/BioGRID) [PMID 35140242]; ZZZ3 (IntAct/BioGRID) [PMID 35140242].
MYOD1 is in a complex with CREBBP (CORUM) [PMID 9659901]; KAT2B (CORUM) [PMID 9659901]; VCP (IntAct) [PMID 14681455, 19818707, 28819009, 36825201].